Organism: Homo sapiens
Source: DisGeNET, all sources
Class: Disease or Syndrome

Score 0.3 or more (93):
COL2A1, COMP, MATN3, TGFB1, DPEP1, ALDH1A2, AGER, RUNX2, FRZB, IL1B, SMAD3, PPARG, GDF5, ASPN, CTSK, SOD2, FGF18, CALCA, CHI3L1, TGM2, TRPV4, CLU, CXCL2, S100A4, ACTB,
BMP4, ENO1, PLOD2, CXCL6, SLC2A1, VIM, EDIL3, BMP6, COL1A2, CTSD, AKR1C1, LTBP3, TFPI2, TRIM2, GSTK1, ACO1, AK4, ATP1A3, ATP6V1B2, CLIC1, COL6A2, AKR1C2, DDX3X, DPYSL2, EEF2,
ESD, ETFA, FTL, GAPDH, GLS, HADHA, IDH2, IDH3A, MSN, NDUFV1, NDUFS8, NME2, OPA1, PDHA1, PLCD1, PLS3, POU3F3, PPP2R1A, PSMB1, RAN, SDCBP, SDHA, SGCG, TXNRD1, VDAC2,
EZR, MYH13, SCRN1, MVP, TNFSF15, PDCD6IP, TRAP1, ADGRG2, ACAA2, SEC23A, P3H3, YWHAQ, IMMT, CLIC4, HIBCH, DAPP1, RCN3, ISOC2

Score 0.1 to 0.3 (176):
ACAN, COL1A1, MMP13, SLC39A8, DOT1L, COL11A1, COL11A2, ANKH, FGFR3, COL9A1, F9, MEFV, TGFA, MCF2L, GNL3, COL9A3, GNAS, CCN6, COG5, CAMK2B, CLCN7, COL9A2, SLC26A2, GHR, LMNA,
LTBP1, MAPT, SUPT3H, UNC5C, DUS4L, SLC40A1, UQCC1, CHADL, GLIS3, ACLY, AEBP1, AKT1, ATP7B, BCL2, BGLAP, BMP2, BTF3P11, CASP3, SCARB2, COL3A1, COL5A1, COL5A2, COL10A1, CRK, CRP,
MAPK14, CCN2, CTNNB1, DYNC1I1, EPAS1, EPHB2, ESR1, EXT1, EXT2, F2RL1, F8, FN1, MTOR, GABPA, GBA1, HGD, HIF1A, HLA-DPA1, HLA-DPB1, HMGB1, HPGD, IFNG, IGF1, IL1A, IL1RN,
IL4, IL6, CXCL8, IL10, IL17A, IL18, ITGA4, KIF22, LEP, LMX1B, MMP1, MMP3, MMP9, MT-CO2, NFE2L2, NGF, OPCML, TNFRSF11B, PDE1C, PHEX, PIK3CA, PIK3CB, PIK3CD, PIK3CG, MAPK1,
MAPK8, PTGS2, PTHLH, RELA, RYR3, SCN3A, CCL2, CXCL12, SFRP1, SOX9, SPP1, STAT3, SYT1, TIMP1, TLR4, TNF, TRPS1, VDR, VEGFA, CXCR4, AIMP2, H2BC4, SORBS2, TNFSF11, CRADD,
AIP, MSC, MFHAS1, ADIPOQ, GRAP2, ADAMTS4, ADAMTS3, PTGES, RBM6, MPHOSPH9, PRG4, ZMPSTE24, AHSA1, CPSF6, STMN2, ADAMTS5, DKK1, HECW1, AVL9, TBC1D1, SIRT1, RNF19A, TSKU, POLDIP2, MYOF,
ANAPC4, SOST, KIF26B, UFSP2, GLT8D1, RETN, SLC44A2, ZNF687, GORASP1, RAPH1, WNK1, SCUBE1, GPR101, KIRREL3, SLC35D4, NAV3, NLRP3, CANT1, CPNE4, CMC1, FAM53A, KIF7, MIR140, MIR146A, LINC02319,
MTCO2P12

Score below 0.1, mostly text-mined (1558):
CD44, FGF2, GJA1, HTRA1, PTH, CCN4, POSTN, MIR27A, CALM1, ACE, DIO2, FOS, HFE, HMOX1, JUN, NOTCH1, MAPK3, S100A8, TIMP3, TLR2, VCAM1, VIP, ADAM12, MIR145, ALOX5,
DNMT3A, TNC, MMP2, ENPP1, TLR3, TP53, WNT5A, BECN1, EBI3, MIR21, MIR223, MIR34A, CCR2, BMP5, CD14, CDKN2A, GRN, IL13, CXCL10, LEPR, LGALS3, SMAD2, DDR2, P2RX7, PRKAA1,
PRKAA2, CCL5, TAC1, TGFBR1, TGFBR2, TIMP2, TNFRSF1B, TTR, NR1I2, IL37, IL23A, SLC52A1, UCMA, COL6A4P1, HOTAIR, ALCAM, ALOX15, CCND1, BDNF, BGN, CD40, CD68, CNGB1, CSF2, LPAR1,
EDN1, ELAVL2, ELF3, EZH2, FGFR1, FOXO3, LRRC32, GNAQ, ICAM1, IL11, IL16, LGALS1, NFKB1, NOS2, OSM, PLG, PPARA, PRKAB1, PTEN, RARRES2, ADAM17, TGFB3, TNFAIP6, IL18R1, PDCD5,
CLOCK, HDAC4, MMRN1, GREM1, WNT16, FTO, MAP1LC3B, MIR130A, MIR149, MIR204, ADM, APRT, FAS, BMAL1, BMP7, C4BPA, CALM2, CASP1, CAT, CD86, CCR5, CNR1, EGR1, ESR2, FCGR3B,
FGF1, GFER, GLI1, CXCR3, HMGB2, IL1R1, IL2, SMAD1, MATN1, MFAP1, MIP, MMP8, GNE, PAEP, SERPINE1, POMC, PLAAT4, ROS1, S100A9, S100B, CX3CL1, SDC4, SGSH, PRDX2, THBS1,
TNFRSF1A, TTN, TXN, TRPV1, XIST, MIA, NCOA3, TKTL1, SOCS1, TNFRSF11A, APLN, SQSTM1, SPAG9, KL, ABCB6, YAP1, FSTL1, SIRT3, IL22, SIRT6, MEG3, PANK2, HAVCR2, IL33, IL17F,
IL34, MALAT1, MIR127, MIR17, MIR206, MIR93, MIR98, MIR373, MIR483, MIR455, A2M, ACVRL1, JAG1, AQP1, ATF3, BAX, BSG, CALM3, CALR, CAPG, CASP8, CDH11, CISH, CCR6, CX3CR1,
DCN, DMD, DNMT3B, DPP4, DUSP1, ETS1, FABP4, PTK2B, EFEMP1, FCGR3A, FOXM1, FLT4, FMOD, FOSB, GLB1, GLP1R, GPI, GPR22, CXCL1, HLA-DRB1, HSPA4, HSPA5, IGF2, IGFBP7, CCN1,
IL5, IL6ST, IL7, IRF1, IRF5, JUNB, JUND, KDR, KNG1, LRP1, MCL1, CD46, MGP, FOXO4, MMP7, MRC1, MYD88, NGFR, CCN3, OPRK1, PECAM1, PITX1, PLA2G4A, PRNP, MOK,
S100A11, S100A12, SDC1, SLPI, SNRPN, SOD1, SREBF2, SRY, ST14, AURKA, TACR1, MAP3K7, TCF4, TGFB2, TSC1, TWIST1, BEST1, ZFP36, FGF23, CILP, TP63, RIPK1, ADAM15, TNFRSF6B, CCN5,
SOCS3, IL32, LRPPRC, SEMA3A, CXCL13, TNFSF13B, HPSE, WWP2, CNMD, PADI2, SULF1, TARDBP, PADI4, HBP1, PYCARD, EFEMP2, NOX4, CHST11, GDE1, TLR9, SULF2, TRPV5, ADAMTS9, CEMIP, DANCR,
IL21, ASPSCR1, CARD14, ZC3H12A, WNT3A, ADAMTS14, ASPRV1, ADAMTS16, MIR155, MIR15A, MIR195, MIR20A, MIR203A, MIR210, MIR23B, MIR27B, MIR29A, MIR193B, MIR590, MIR671, VIM2P, AGTR1, ALPL, ANGPT1, ANK1,
ANXA6, APOA1, APOE, AR, RHOB, STS, B2M, BDKRB2, CXCR5, C5AR1, MRPL49, CALCR, CASR, CCNB1, CD19, CD34, CD38, CDH5, CDKN2D, CEBPB, CHAT, CHI3L2, CHUK, CIRBP, CCR3,
CMKLR1, CPB1, CRAT, CREB1, CRH, CRYAB, CSF1R, CSF3, CYBA, CYBB, CYP19A1, DECR1, NQO1, DMP1, DNMT1, EGFR, ELANE, ERN1, ESRRG, ETS2, FGFR2, FHL2, FLT1, FUT1, MSTN,
GGCX, GLA, GPR39, GRIN2B, NR3C1, GRP, GZMA, HAS1, HDAC1, HDAC2, NR4A1, HOXD9, HYAL1, IL3, IL6R, CXCR1, IL9, CXCR2, IL15, INHBA, ITGA6, IRF4, ITGB1, ITGB2, JAK2,
CD82, RPSA, STMN1, LCN2, LIF, LOXL2, LRP5, LUM, CXCL9, MMP12, MMP19, MPO, MTF1, MTRR, MYC, MYOG, NFATC2, NHS, NODAL, NTRK1, OMD, OLR1, P2RX4, PRKN, PAX5,
PCNA, PFKFB3, PLCG1, PON1, PRELP, PRKCZ, PSMD7, PTCH1, PTGER4, PTGS1, PTH1R, PTK2, PTN, PTPN1, PVT1, RAC1, REG1A, REN, RENBP, ROM1, S100A1, S100A10, CCL11, CCL17, CCL20,
CCL22, XCL1, SELE, SFRP2, SFRP4, SFTPD, SMN1, SMN2, SUMO2, SOX11, SSRP1, STAT1, TBX5, PPP1R11, TGFBI, THBS4, THY1, TIMP4, TNNC1, TRAF3, TRAF6, TYROBP, VEGFC, VTN, HMGA2,
ANP32A, ULK1, TNKS, HYAL2, TNFSF14, TNFSF10, ARHGEF7, BUD31, SNURF, PAPSS2, ARHGEF2, CRLF1, CD163, NTN1, ATG5, ADAMTS1, NR1D1, PIEZO1, NAMPT, CLEC3A, RABEPK, SIGMAR1, LANCL1, KLF2, RACK1,
GPNMB, KHDRBS1, EBNA1BP2, ADAMTS7, KDM6B, LRCH1, PHLPP1, BRD4, PART1, OPTC, FBXO8, BBC3, DKK2, HPGDS, FOXP3, ASCC1, FIS1, ADIPOR1, ANGPTL4, LEF1, NME8, HDAC7, TREM1, EGLN1, PGPEP1,
LGR4, BTNL2, SEMA6A, CFAP97, GAS5, PCGEM1, XYLT1, SEMA4A, FBRS, SMURF2, ADIPOR2, KLF3-AS1, ADAMTS12, SYVN1, TRIM63, FOXD2-AS1, HS6ST2, CTHRC1, PANX3, OSCAR, PTRH1, PAQR7, COPD, NEAT1, CLEC4D,
ARMH1, RSPO2, MIR126, MIR144, MIR181A2, MIR186, MIR19B1, MIR211, MIR22, MIR26B, MIR29B1, MIR29B2, MIR30A, MIR320A, MIR337, MIR449A, MIR488, MIR146B, MIR495, MIR634, ACTD, MIR675, TRAP, DIP, LINC01672,
H3P13, H3P28, H3P40, SERPINA3, ABAT, ABCA1, AOC1, ABO, ACR, ACP3, ACTN1, ACVR1, ADA, ADAM8, ADAM10, ADCY6, ADCYAP1, PARP1, ADRB2, AGT, AGTR2, APLNR, AHCY, AHR, AIF1,
AKT2, ABCD2, ALDOA, ALOX5AP, ANG, ANGPT2, ANPEP, ANXA5, BIRC2, XIAP, APP, FASLG, AQP9, AREG, ARG2, RHOA, RHOH, ARSA, ASIP, ASPA, SERPINC1, ATR, BAD, BCL2L1, BCL9,
TNFRSF17, BCS1L, BDKRB1, BMI1, BMPR1A, ZFP36L1, BST2, TSPO, C1R, C3, C4B, VPS51, DDR1, CAST, CASP7, CASP10, RUNX1, CCAL1, CCK, KRIT1, CD247, CD27, CD36, CD47, CD53,
CDA, CDK1, CDC42, CDH2, CDK2, CDK9, CDKN1A, CDSN, CEBPD, CENPE, CETP, CHGA, CHRM3, CLC, TPP1, CCR4, CCR7, LTB4R, CNC2, CNR2, COL8A2, COL13A1, COL15A1, COMT, CORT,
CPB2, CREBBP, CRHR1, CRHR2, HAPLN1, CRYGD, CSF1, CSNK1E, CSPG4, SLC25A10, CSTA, CTSB, CTSL, CTSS, CUX1, CYP1B1, CYP2D6, DBP, DCC, DHX9, DEFB4A, DIO3, DLG4, DLX5, DSC3,
DSP, DVL2, E2F1, E2F2, EDNRA, EDNRB, EEF1A1, EFNB2, EGF, EGR2, ELAVL1, ELK1, ELN, ENG, EPHA3, EPHA4, EPHB4, ERCC1, EREG, ERG, ESRRA, ESRRB, F2R, F5, F11,
FAAH, ACSL4, FAP, FASN, FAT1, FBN2, FGF4, FGF5, FGF6, FGF8, FGF13, FH, FKBP5, FOXC1, FOXD1, FOXO1, FLG, FOLH1, FPR2, FUT2, GAS6, GATA1, GATA4, GC, GCG,
GCK, GDF2, GFAP, GGT1, GH1, CBLIF, GIP, GPC3, GLO1, GLRX, GMDS, GNAI1, GNAI3, CCR10, GPR17, GRK5, GPX1, GPX4, GRIA1, GRINA, PDIA3, GSM1, GSTA4, GSTM1, GSTT1,
MSH6, GTF2H1, H3-3A, H3-3B, HABP2, HARS1, HCLS1, HCRT, HCRTR1, HGF, HK1, HK2, HLA-G, HMMR, HMX1, FOXA1, HNF4A, HNRNPD, HNRNPK, HOXA1, HOXD13, HP, HPN, HPRT1, PRMT1,
HES1, HSD11B1, HSPA1A, HSP90AA1, HSPD1, ICAM3, IRF8, IFNA1, IFNA13, IFNB1, IGFBP1, IGFBP3, IGFBP5, IGFBP6, IHH, IKBKB, IL2RA, IL2RB, IL2RG, IL4R, IL7R, IL13RA1, IL13RA2, IDO1, INPP5D,
INSRR, IRAK1, IRS1, ITGA2, ITGAM, ITGB3, ITIH1, KCNA4, KCNMA1, KIR3DS1, KLK1, KLRB1, KIF11, KPNA2, TNPO1, KRT5, KRT13, LAG3, LAIR1, LAIR2, LDLR, LGALS8, LGALS9, LIG4, LIMS1,
LMNB1, LNPEP, LOX, LPP, LRPAP1, MAD2L1, SMAD4, MAZ, MCAM, SMCP, MDM2, MDM4, MECP2, MAP3K3, MAP3K4, MAP3K5, MET, MFAP4, MIF, MAP3K11, MMP10, MMP14, MOS, CD200, MPP1,
MPST, MSD, MSH2, MSH3, MSX1, MSX2, MT-CO1, MTHFR, MT-ND1, MT-ND2, RNR2, MUTYH, GADD45B, NCAM1, NEDD9, NELL1, NEK2, NFATC1, NFATC4, NFKBIA, NOTCH2, NOTCH3, NOTCH4, NPAS2, NPPA,
NT5E, NTRK2, ROR2, OAT, OCRL, OPRD1, OPRM1, P4HA1, P4HB, PCSK6, PRDX1, SERPINB2, PAK2, PAM, PAX7, PCSK1, CDK16, PDCD1, PDE3A, PDE4A, PDGFRA, PDK1, PDK2, PDPK1, PDYN,
SERPINF1, PF4, PGAM1, PGF, PI3, SERPINA4, SERPINE2, PIK3R1, PKM, PLA2G1B, PLAGL1, PLAU, PLAUR, PLEC, SERPINF2, PLK1, FXYD1, PLXNB1, PMS2P2, PRRX1, POU1F1, PPARD, PPM1A, PPP1R1A, PPP2CA,
PPP3R2, SRGN, PRKACB, PRKACG, PRKAR1A, PRKAR2B, PRKCD, PRKD1, MAPK10, MAP2K1, MAP2K7, EIF2AK2, PSMB3, PSMD11, PSMD12, PTGDS, PTGER2, PTGER3, PTH2R, PTPN7, PTPN11, PTPN14, PTPRK, PTX3, RARA,
RARB, RHAG, RHEB, RLBP1, RORA, RPE65, RPL29, RPLP0, RPS3, RPS6KA1, RPS6KA3, RRAS, SAA1, SAA2, SAA3P, SCN8A, SCN9A, CCL3, CCL3L1, CCL4, CCL7, CCL8, CCL13, CCL18, CCL21,
CXCL5, MAP2K4, SET, SGK1, SHBG, SHH, SHMT2, SHOX, SLC8A1, SLC14A1, SLC20A1, SLC20A2, SLC25A1, SMARCA4, SUMO3, FSCN1, SOAT1, SOD3, SOX2, SOX4, SOX5, SP1, SPTBN1, SREBF1, SRM,
TRIM21, STC1, ABCC8, TAT, TBX1, TAFAZZIN, TCF3, TCF7L2, TRB, TEK, TERF1, TFAM, TFAP2A, TFDP1, TFF1, TFF2, TFF3, TGFB1I1, TGFBR3, THRA, TIA1, TIE1, TLR1, TLR5, TM7SF2,
TMSB4X, CLEC3B, TNFAIP3, TPH1, TPI1, TPM1, TPSAB1, CRISP2, NR2C2, HSP90B1, TRAF1, TRAF2, HSP90B2P, TRH, TRIO, TUFT1, TYRP1, UCN, COL14A1, UQCRFS1, KDM6A, UVRAG, VIPR2, VWF, WNT3,
WNT7A, WNT10B, WNT11, WRN, XBP1, YWHAB, YWHAZ, ZAP70, CNBP, ZNF143, ZNF185, SCG2, BAG6, TFEB, GHS, NR4A3, AXIN1, FZD1, FZD4, SPARCL1, BBOX1, RECK, MAP4K3, PIK3R3, ITGA8,
CBX4, APOL1, LGR5, KHSRP, SLC25A12, PSMG1, TNFSF13, RIPK2, FADD, IL36R, NRP1, SOCS2, CFLAR, HDAC3, KAT2B, PER2, IER3, SPHK1, DDX18, AP1S2, SKAP2, P4HA2, KALRN, MAP3K14, CH25H,
PKD2L1, USP14, SLC16A4, SLC16A3, PDLIM1, PRPF3, ATG12, LPAR2, XPR1, NOG, PDLIM7, MAPKAPK2, KLF4, LHX2, PPIG, ZFYVE9, PEX16, CYP7B1, EIF2AK3, ITM2A, GGPS1, SLC25A27, GAL3ST1, LITAF, GDF15,
TBPL1, VPS4B, NCOR2, IKBKE, HDAC9, KEAP1, TLK1, USP3, SLC23A2, MED12, CASP8AP2, AKT3, HDAC6, GJC1, UST, KIF20A, G3BP1, CHST4, CALCRL, RASGRP2, SPRY2, NOD1, SPAG11B, SPON1, C1D,
FST, SEMA3C, IPO8, BATF, ANP32B, PRDX4, SLC35A1, PDPN, CXCR6, GNA13, YME1L1, MAP3K2, LILRB1, ADAM28, PPARGC1A, CPSF4, RALBP1, CKAP4, KIF2C, LILRB3, CNTRL, CD160, CDC42EP1, PSIP1, FZD10,
DDX20, POLG2, CHP1, TREX1, B4GALT7, GABARAP, CASC3, CILK1, NLRP1, MLXIP, ATF6, SIRT2, ZNF423, MCF2L2, GPD1L, GANAB, ACSL6, SATB2, SIK3, HARS2, ANGPTL2, LPAR3, SMUG1, RIGI, FAM215A,
PATZ1, CLEC5A, CD2AP, NUP62, SNHG1, PRDX5, POT1, PCDHGA12, PRPF31, KIFBP, FGF21, NUPR1, SLC17A5, IL36RN, RNU1-1, SIGLEC7, FOXP1, B3GAT1, DKK3, AGO2, NAAA, IL17B, APEX2, SGSM3, DLL1,
SPCS1, KLF15, SETD2, MYLIP, CD274, ICOS, IL19, A1CF, RHOD, ERVW-1, KCNIP3, RRM2B, MINK1, CD207, IL20, IL21R, TAS2R13, EXOSC3, NDUFA13, RMDN1, DYNC1LI1, DCTN4, HSPA14, TLR7, SLC25A37,
PHF21A, HOOK1, ANGPT4, ISYNA1, UFC1, SIRT7, ADA2, IL20RA, RIPK4, CYTL1, WNT4, SIAE, DGCR8, SMOX, CPVL, DDIT4, FBLIM1, CASZ1, TUG1, MOCOS, CRTAC1, PIWIL2, RMDN3, CHDH, TRPV6,
SOX6, TENT5A, SYBU, SELENOS, CPAP, HDAC8, PBK, ZC4H2, BCAP29, MYDGF, METTL3, LTB4R2, CCL28, SAR1A, SPHK2, MEPE, FAM20C, SLC12A9, CPA6, VANGL2, PBXIP1, AICDA, MAVS, RPTOR, KLHL42,
MICAL3, SFMBT2, TRIB3, ZNF410, CXCL16, SENP2, LGR6, FAM3A, SLC5A7, NOD2, ROBO3, HIF3A, MMP25, HHIP, CLEC7A, PINK1, CDK15, SECISBP2, BBLN, MAPKAP1, PHF23, MMP28, IRX1, BHLHE41, MUL1,
TUT7, NLRX1, CAMKMT, HDAC11, SCD5, RUBCNL, TM2D3, TET1, PPP1R2C, CEP70, PNPLA3, DCSTAMP, SLC38A1, TXNDC5, TLR10, SESN2, JAM3, ROPN1L, MINDY4, ZNF469, SPZ1, KDM2B, ORAI1, HSH2D, UBASH3B,
TMEM60, ABCC11, DCLK3, TSLP, UCN2, GGTLC1, MTDH, NAF1, DNER, MUC16, SAAL1, UCN3, TIRAP, TNFRSF13C, FOXP4, LRG1, TADA1, MRGPRX3, MRGPRX4, RBM45, LRRC15, SLCO6A1, PPARGC1B, GPR151, SHROOM1,
DUSP19, LAYN, CILP2, SIK1, PLB1, GPBAR1, RMDN2, AMOT, CBLL2, SYNE3, ZNF780B, IFNLR1, OXER1, CHST13, ADAMTS15, RHOV, NLRP6, PTCRA, PAOX, ADCY4, LCTL, NLRC3, PRSS55, UNC5B, MARCHF8,
GPRC6A, SEMA3D, RICTOR, EBF3, TAC4, CASC2, PLA2G4F, MRGPRX1, ASPM, IFNL1, B4GALNT3, HNF1A-AS1, PRTG, NUDT7, FFAR4, AGBL3, H3P44, ZACN, PADI6, ATP9B, ENHO, CA13, SNHG5, HES5, SNX19,
MIRLET7E, MIR100, MIR106A, MIR107, MIR10A, MIR122, MIR132, MIR137, MIR139, MIR141, MIR142, MIR143, MIR148A, MIR150, MIR181C, MIR191, MIR199A1, MIR199A2, MIR19A, MIR200B, MIR216A, MIR221, MIR23A, MIR24-1, MIR301A,
MIR30B, MIR31, MIR33A, MIR95, MIR17HG, CCL3L3, MIAT, VN1R17P, ZFAS1, GPR166P, MIR133B, MIR302B, MIR302D, MIR324, MIR335, MIR338, MIR340, MIR376C, MIR370, MIR377, MIR384, MIR4435-2HG, MIR448, MIR451A, MIR410,
MIR485, MIR202, MIR502, MIR486-1, COL6A4P2, UCA1, NCF1, SPAG11A, GGTLC5P, MIR33B, MIR558, MIR576, MIR577, MIR582, MIR602, MIR608, MIR615, MIR641, GGTLC3, GGT2P, HULC, ZBED3-AS1, PMS2P6, GGTLC4P, MIR454,
CDKN2B-AS1, MIR216B, MIR940, DEFB4B, MIR1246, MIR1277, MIR1227, FAS-AS1, HOTTIP, MIR4262, HOTAIRM1, MELTF-AS1, SNHG16, COMMD3-BMI1, MIR4454, MIR4784, DNM3OS, ERVK-18, LINC-ROR, PRNCR1, ZNF567-DT, THRIL, LOC102724197, SIK1B, CDR1-AS,
PACERR, GACAT3, LINC02210-CRHR1, SKAP1-AS2, CST12P, LOC107987479, LOC112694756, LINC02605

Disease: Degenerative polyarthritis
UMLS: C0029408
